Organism: Homo sapiens
Source: Probes & Drugs

Targets (4):
- NPSR1 (neuropeptide S receptor 1): biochemical pActivity 4.9
- PMP22 (peripheral myelin protein 22): biochemical pActivity 4.12
- BLM (BLM RecQ like helicase): biochemical pActivity 6.5
- LMNA (lamin A/C): biochemical pActivity 6.78

Compound: Entocort
